# Regulation of Nitric Oxide Metabolic Process (GO:0080164)

Organism: Homo sapiens
Source: Enrichr library GO Biological Process 2026
Set type: genes annotated to a Gene Ontology biological process
Resource: http://www.geneontology.org/

Genes (11):
- GCHFR (GTP cyclohydrolase I feedback regulator)
- SELENOS (selenoprotein S)
- JAK2 (Janus kinase 2)
- CD47 (CD47 molecule)
- CHRNA7 (cholinergic receptor nicotinic alpha 7 subunit)
- CX3CR1 (C-X3-C motif chemokine receptor 1)
- NOS1AP (nitric oxide synthase 1 adaptor protein)
- RAC1 (Rac family small GTPase 1)
- NOSIP (nitric oxide synthase interacting protein)
- SIRPA (signal regulatory protein alpha)
- CHRNA9 (cholinergic receptor nicotinic alpha 9 subunit)
